Organism: Mus musculus
Source: Gene Ontology annotations
Aspect: biological process
Evidence codes: NAS non-traceable author statement

Genes annotated directly (2):
- Vps4a (vacuolar protein sorting 4A): involved in, NAS PMID:9211789
- Vps4b (vacuolar protein sorting 4B): involved in, NAS PMID:9211789

Complexes and other annotated entities (1):
- VPS4A/B complex: involved in, NAS PMID:9211789

GO term: late endosome to lysosome transport via multivesicular body sorting pathway
The directed movement of substances from late endosomes to lysosomes by a pathway in which molecules are sorted into multivesicular bodies, which then fuse with the lysosome.
Identifier: GO:0061764
Parent terms: is a endosome to lysosome transport via multivesicular body sorting pathway; is a late endosome to vacuole transport; is a late endosome to lysosome transport
